# PARABEN

Organism: Homo sapiens
Source: DGIdb

Targets (4):
- CA1 (carbonic anhydrase 1): TTD
- CA12 (carbonic anhydrase 12): TTD
- CA2 (carbonic anhydrase 2): TTD
- CA6 (carbonic anhydrase 6): TTD
